TSPEAR (Homo sapiens): relations recorded in MSigDB transcription factor motif sets

TSPEAR has its expression controlled by ALX1; GATA1; JUN; MEF2A; REL; RELA; RORA; TBP; TCF3; TRAF4; ZEB1.